DisGeNET Gene-Disease Associations
Organism: Homo sapiens
Source: Harmonizome
Gene-disease associations sourced from curated repositories, GWAS catalogues, animal models and the scientific literature

Pancreatic Lipase Deficiency: PNLIP
Von Willebrand Factor, Deficiency: AGT
Precursor Lymphoid Neoplasm: TCL1A, TCL1B
Gamma-Glutamylcysteine Synthetase Deficiency, Hemolytic Anemia Due To: GCLC
Pemphigoid Nodularis: COL17A1
Metastatic Malignancy: ABCB1, ALK, IL15, MSLN, NUDT1, TP53
Cardiac Valvular Defect, Developmental: PLD1
Acute Enterocolitis: SIGIRR
Congenital Posterior Polar Cataract: CRYAB, MIP, PITX3
Metastatic Carcinoma In The Liver: BECN1
Infection Caused By Loa: EBI3, IL18R1, IL5
Ghosal Hematodiaphyseal Dysplasia: CYP2S1, TBXAS1
Deficiency Of Glutamate Decarboxylase: PLPBP, SLC13A5
Chronic Hepatitis E: AHI1, IL2, NCKIPSD, TNF
Mesenteric Vascular Occlusion: ICAM1, JAK2, SERPIND1
Constitutional Delay Of Puberty: BGLAP, GNRHR, KISS1R, NR0B1
Advanced Synovial Sarcoma: CTAG1A, CTAG1B, HLA-A
Pulmonary Chondroma: SDHA, SDHB, SDHC
Patellar Aplasia: TBX4
  Absence of the patella. (Human Phenotype Ontology, HP_0006443)
Moderate Hepatic Insufficiency: AGT, GPT, NR3C2
Hemoglobin C Disease: HBB, SELP, VEGFA
Encapsulating Peritoneal Sclerosis: AGER, CCN2, PDPN, TGFB1
Refractory Urothelial Carcinoma: VEGFA
Idiopathic Rapidly Progressive Glomerulonephritis: ABCB6, CFP
Precocious Female Puberty: SCN8A
Chromosome 5, Monosomy 5Q35: NKX2-5, NSD1
Congenital Foot Contractures: ZC4H2
Split-Foot Malformation With Mesoaxial Polydactyly: MAP3K20
Malignant Essential Hypertension: HLA-A
Chronic Otitis: TLR2, TLR4
